Mycoplasmal pneumonia
Homo sapiens, Enrichr library Rare Diseases GeneRIF ARCHS4 Predictions

Set type: genes associated with a disease
Resource: https://www.ncbi.nlm.nih.gov/gene/about-generif

Genes (200):
ACP5, IER3, SIGLEC1, LITAF, CTSB, OGFRL1, SPHK1, CD163, PIM3, LILRB2, NPL, FOSL2, C1QA, TNFAIP2, CHST15, EHBP1L1, CLEC7A, SIRPA, EFHD2, LILRB5, SUSD6, TNFRSF14, CD302, NAMPT, RELB,
TLR8, TNFRSF1A, ADA2, AMPD3, ACSL1, NPC2, STX11, LACTB, MMP19, BCL6, CCRL2, PTPRJ, GAA, PTGS2, GBP2, TLR4, CD4, IL1B, CYP27A1, SIGLEC9, N4BP1, MAPKAPK2, TCIRG1, OGFR, RNF19B,
NFKB1, SLC7A7, MGAT1, TNFRSF1B, ARRB2, NINJ1, ITGAM, DDX60L, IL13RA1, DHX58, ARAP1, MOB3C, SQOR, GPR84, IFI30, BCL2A1, TMBIM1, IL6R, ARHGEF11, TYROBP, EHD1, NCF2, SPI1, MYO9B, ELF4,
NADK, TRIM25, FCGRT, SLC49A3, SLC15A3, CD68, GRAMD1A, GNAI2, CTSL, LYN, GNS, CXCL16, TNIP1, FCGR2C, TICAM1, LRRC25, ADGRE2, MS4A7, IFNGR2, IL17RA, TAP1, FURIN, IL10RA, LILRB1, HELZ2,
C5AR1, LILRA6, PTAFR, MSC, PLAUR, METRNL, PLEKHO1, EMILIN2, STAB1, RAB7B, CTSH, TRAF1, SBNO2, PIK3R5, AQP9, LAPTM5, CYBB, TREM1, PFKFB3, CXCL3, C3AR1, SOD2, SLC43A2, NOD2, OSCAR,
PRKCD, TBXAS1, CHST11, GRN, CTSZ, APOBR, MAN2B1, CCR5, CYTH4, CEBPB, TOM1, FTL, AP5B1, CASP5, BACH1, LAMP1, PLEKHO2, IRAK2, IGSF6, ITGAX, STK40, PPP1R18, SLCO2B1, CD93, CTSS,
SLC2A6, ZC3H12A, PSAP, BCL3, CLEC4E, CSF1R, IGF2R, CTSD, CD14, ADORA2A, VSIG4, C1QC, FLVCR2, CSF2RB, RXRA, HCK, NFKB2, PTPRE, FGR, FCER1G, ARHGAP31, DRAM1, UNC93B1, PIK3AP1, TYMP,
SECTM1, SRC, SOCS3, RNF149, CD274, PILRA, MPEG1, VASP, LGALS9, THEMIS2, TLR2, SLC11A1, FPR3, HK3, LHFPL2, IL1RN, AOAH, CREG1, TMEM127, LILRB3, CMKLR1, CCR1, GM2A, LILRB4, ICAM1
